negative regulation of T cell activation
Canis lupus familiaris, Gene Ontology annotations

Any process that stops, prevents, or reduces the frequency, rate or extent of T cell activation.

Identifier: GO:0050868
Synonyms: down regulation of T cell activation; down-regulation of T cell activation; downregulation of T cell activation; negative regulation of T lymphocyte activation; negative regulation of T-cell activation; negative regulation of T-lymphocyte activation
Parent terms: is a regulation of T cell activation; is a negative regulation of lymphocyte activation; is a negative regulation of leukocyte cell-cell adhesion
Regulates: negatively regulates T cell activation
Child terms with annotated genes: negative regulation of T cell proliferation (34); negative regulation of T cell differentiation (23); negative regulation of alpha-beta T cell activation (25); negative regulation of T cell activation via T cell receptor contact with antigen bound to MHC molecule on antigen presenting cell (1)
Aspect: biological process
Evidence codes: IBA biological aspect of ancestor; IEA electronic annotation; ISS sequence or structural similarity

Genes annotated directly (3):
- CTLA4 (cytotoxic T-lymphocyte associated protein 4): involved in, ISS
- PAG1 (phosphoprotein membrane anchor with glycosphingolipid microdomains 1): involved in, IEA; IBA
- TIGIT (T cell immunoreceptor with Ig and ITIM domains): involved in, IEA; IBA

Genes annotated directly: involved in, IEA (6):
CTSG, LAG3, VTCN1, CSK, IL4I1, CBL

Genes annotated directly: involved in, IBA; IEA (6):
DUSP3, FGL1, LAX1, LOC607055, PTPN22, TIPE2

Further genes annotated to more specific terms (48):
A0A8I3RXZ7 ANXA1 ARG1 ASCL2 BMP4 BTLA CD274 CD69 CD80 CD86 CEBPB CRTAM DAPL1 FOXJ1 FOXP3 GLI3 GLMN HAVCR2 HMGB1 IHH IL2 IRF1 JAK3 LGALS3 LGALS9
LOC106559612 LOC119875990 LOC484314 LOXL3 PDCD1LG2 PLA2G2D PLA2G2F PLA2G5 PRKAR1A PRNP RC3H1 RC3H2 SDC4 SMAD7 SOCS5 STAT5A TBX21 TMEM131L TNFRSF14 TNFRSF21 VSIG4 VSIR ZBTB7B
